Gene list: Chromosome 7 trisomy 7p
Species: Homo sapiens
Database: Enrichr library Rare Diseases AutoRIF Gene Lists
Set type: genes associated with a disease
Resource: https://amp.pharm.mssm.edu/geneshot/

Genes (9):
- DPT (dermatopontin)
- CHAT (choline O-acetyltransferase)
- SPART (spartin)
- PTER (phosphotriesterase related)
- EGF (epidermal growth factor)
- ACTB (actin beta)
- MYC (MYC proto-oncogene, bHLH transcription factor)
- TWIST1 (twist family bHLH transcription factor 1)
- CD44 (CD44 molecule (IN blood group))
